Organism: Macaca mulatta
Source: Gene Ontology annotations
Aspect: biological process
Evidence codes: IBA biological aspect of ancestor; IEA electronic annotation

Genes annotated directly (3):
- CARMIL1 (capping protein regulator and myosin 1 linker 1): involved in, IEA
- CARMIL2 (capping protein regulator and myosin 1 linker 2): involved in, IEA
- CRACD (capping protein inhibiting regulator of actin dynamics): involved in, IBA; IEA

GO term: negative regulation of barbed-end actin filament capping
Any process that stops, prevents or reduces the frequency, rate or extent of barbed-end actin filament capping.
Identifier: GO:2000813
Synonyms: negative regulation of barbed-end actin capping activity; negative regulation of barbed-end F-actin capping activity; negative regulation of plus-end actin filament capping activity; negative regulation of plus-end F-actin capping activity
Parent terms: is a positive regulation of actin filament depolymerization; is a positive regulation of actin filament polymerization; is a negative regulation of cellular component organization; is a regulation of barbed-end actin filament capping
Regulates: negatively regulates barbed-end actin filament capping
